monoatomic cation transmembrane transporter activity
Arabidopsis thaliana, Gene Ontology annotations

Enables the transfer of cation from one side of a membrane to the other.

Identifier: GO:0008324
Synonyms: transmembrane cation transporter activity
Parent terms: is a monoatomic ion transmembrane transporter activity
Child terms with annotated genes: monoatomic cation channel activity (122); proton transmembrane transporter activity (183); solute:monoatomic cation symporter activity (36); ATPase-coupled monoatomic cation transmembrane transporter activity (66); metal ion transmembrane transporter activity (236)
Aspect: molecular function
Further genes annotated only to more specific terms: 387
Evidence codes: IBA biological aspect of ancestor; IDA direct assay; IEA electronic annotation

Genes annotated directly (5):
- AT1G79520 (Cation efflux family protein): enables, IEA; IBA
- AT1G16310 (Cation efflux family protein): enables, IEA; IBA
- CAX9 (cation exchanger 9): enables, IDA PMID:18775974; IBA
- AT2G47830 (Cation efflux family protein): enables, IEA; IBA
- CNGC4 (cyclic nucleotide-gated cation channel 4): enables, IDA PMID:12566578

Genes annotated directly: enables, IEA (23):
AT2G34020, AT1G51610, ZAT, KEA1, CAX3, CAX4, HKT1, AT1G53210, MTP11, MTPA2, CAX2, AT2G34030, MTPA1, CAX1, AT1G29025, KEA2, AT2G04620, CAX6, AT1G29020, AT3G58060, MTPB1, AT3G12100, CAX5

Genes annotated directly: enables, IBA (4):
CCX4, AT5G17850, CAX11, CAX7
